Organism: Homo sapiens
Source: Enrichr library lncHUB lncRNA Co-Expression
Set type: genes whose expression correlates most with the named gene across public RNA-seq samples
Resource: https://amp.pharm.mssm.edu/lnchub/

Genes (100):
- ACOT8 (acyl-CoA thioesterase 8)
- ADCK1 (aarF domain containing kinase 1)
- ADISSP (adipose secreted signaling protein)
- ALKBH4 (alkB homolog 4, lysine demethylase)
- ANTKMT (adenine nucleotide translocase lysine methyltransferase)
- AP5S1 (adaptor related protein complex 5 subunit sigma 1)
- ARMC5 (armadillo repeat containing 5)
- ATP5F1D (ATP synthase F1 subunit delta)
- ATRIP (ATR interacting protein)
- AURKAIP1 (aurora kinase A interacting protein 1)
- BCL7C (BAF chromatin remodeling complex subunit BCL7C)
- BRICD5 (BRICHOS domain containing 5)
- C19orf73 (chromosome 19 open reading frame 73)
- CARD9 (caspase recruitment domain family member 9)
- CATSPERH (catsper channel auxiliary subunit eta)
- CCDC61 (coiled-coil domain containing 61)
- CCDC85B (coiled-coil domain containing 85B)
- CDPF1 (cysteine rich DPF motif domain containing 1)
- DNLZ (DNL-type zinc finger)
- DOHH (deoxyhypusine hydroxylase)
- ELOB (elongin B)
- EMC9 (ER membrane protein complex subunit 9)
- ENDOG (endonuclease G)
- ETV2 (ETS variant transcription factor 2)
- EXOSC4 (exosome component 4)
- FAM174C (family with sequence similarity 174 member C)
- FBXL15 (F-box and leucine rich repeat protein 15)
- FDX2 (ferredoxin 2)
- GADD45GIP1 (GADD45G interacting protein 1)
- IDH3B (isocitrate dehydrogenase (NAD(+)) 3 non-catalytic subunit beta)
- INAFM1 (InaF motif containing 1)
- ITPA (inosine triphosphatase)
- JOSD2 (Josephin domain containing 2)
- LAMTOR4 (late endosomal/lysosomal adaptor, MAPK and MTOR activator 4)
- LENG1 (leukocyte receptor cluster member 1)
- LIN37 (lin-37 DREAM MuvB core complex component)
- LSMEM2 (leucine rich single-pass membrane protein 2)
- MAP2K2 (mitogen-activated protein kinase kinase 2)
- MBLAC1 (metallo-beta-lactamase domain containing 1)
- MCAT (malonyl-CoA-acyl carrier protein transacylase)
- METTL26 (methyltransferase like 26)
- MICOS13 (mitochondrial contact site and cristae organizing system subunit 13)
- MRPL23 (mitochondrial ribosomal protein L23)
- MRPL28 (mitochondrial ribosomal protein L28)
- MRPL55 (mitochondrial ribosomal protein L55)
- MRPS26 (mitochondrial ribosomal protein S26)
- MZT2B (mitotic spindle organizing protein 2B)
- NDUFA11 (NADH:ubiquinone oxidoreductase subunit A11)
- NDUFA13 (NADH:ubiquinone oxidoreductase subunit A13)
- NDUFA3 (NADH:ubiquinone oxidoreductase subunit A3)
- NDUFAF8 (NADH:ubiquinone oxidoreductase complex assembly factor 8)
- NDUFS7 (NADH:ubiquinone oxidoreductase core subunit S7)
- NDUFS8 (NADH:ubiquinone oxidoreductase core subunit S8)
- NOSIP (nitric oxide synthase interacting protein)
- NPRL3 (NPR3 like, GATOR1 complex subunit)
- OGFOD2 (2-oxoglutarate and iron dependent oxygenase domain containing 2)
- P2RY11 (purinergic receptor P2Y11)
- PAM16 (presequence translocase associated motor 16)
- PDZD7 (PDZ domain containing 7)
- PET100 (PET100 cytochrome c oxidase chaperone)
- PGP (phosphoglycolate phosphatase)
- PMFBP1 (polyamine modulated factor 1 binding protein 1)
- PNKP (polynucleotide kinase 3'-phosphatase)
- PPCDC (phosphopantothenoylcysteine decarboxylase)
- PTDSS2 (phosphatidylserine synthase 2)
- QTGAL (queuosine-tRNA galactosyltransferase)
- RAD9A (RAD9 checkpoint clamp component A)
- REX1BD (required for excision 1-B domain containing)
- ROMO1 (reactive oxygen species modulator 1)
- RP9 (RP9 pre-mRNA splicing factor)
- SAC3D1 (SAC3 domain containing 1)
- SCAND1 (SCAN domain containing 1)
- SDHAF1 (succinate dehydrogenase complex assembly factor 1)
- SGF29 (SAGA complex associated factor 29)
- SIRT6 (sirtuin 6)
- SLC39A3 (solute carrier family 39 member 3)
- SLX9 (SLX9 ribosome biogenesis factor)
- SURF2 (surfeit 2)
- TFPT (TCF3 fusion partner)
- TIMM13 (translocase of inner mitochondrial membrane 13)
- TMEM160 (transmembrane protein 160)
- TPGS1 (tubulin polyglutamylase complex subunit 1)
- TRAPPC5 (trafficking protein particle complex subunit 5)
- TSSC4 (tumor suppressing subtransferable candidate 4)
- UBOX5 (U-box domain containing 5)
- UFSP1 (UFM1 specific peptidase 1)
- UQCC3 (ubiquinol-cytochrome c reductase complex assembly factor 3)
- VPS16 (VPS16 core subunit of CORVET and HOPS complexes)
- WASHC1 (WASH complex subunit 1)
- YJU2 (YJU2 splicing factor homolog)
- ZNF205 (zinc finger protein 205)
- ZNF408 (zinc finger protein 408)
- ZNF446 (zinc finger protein 446)
- ZNF524 (zinc finger protein 524)
- ZNF593 (zinc finger protein 593)
- ZNF628 (zinc finger protein 628)
- ZNF688 (zinc finger protein 688)
- ZNF784 (zinc finger protein 784)
- ZNHIT2 (zinc finger HIT-type containing 2)
- ZSWIM1 (zinc finger SWIM-type containing 1)

Gene list: UBOX5-AS1
